Organism: Homo sapiens
Source: PathWhiz, Enrichment Map gene sets

Genes (29):
- AKR1C3 (aldo-keto reductase family 1 member C3)
- ALOX12 (arachidonate 12-lipoxygenase, 12S type)
- ALOX12B (arachidonate 12-lipoxygenase, 12R type)
- ALOX15 (arachidonate 15-lipoxygenase)
- ALOX15B (arachidonate 15-lipoxygenase type B)
- ALOX5 (arachidonate 5-lipoxygenase)
- CBR1 (carbonyl reductase 1)
- CYP2B6 (cytochrome P450 family 2 subfamily B member 6)
- CYP2C8 (cytochrome P450 family 2 subfamily C member 8)
- CYP2E1 (cytochrome P450 family 2 subfamily E member 1)
- CYP2J2 (cytochrome P450 family 2 subfamily J member 2)
- CYP2U1 (cytochrome P450 family 2 subfamily U member 1)
- CYP4A11 (cytochrome P450 family 4 subfamily A member 11)
- CYP4F2 (cytochrome P450 family 4 subfamily F member 2)
- CYP4F3 (cytochrome P450 family 4 subfamily F member 3)
- CYP4F8 (cytochrome P450 family 4 subfamily F member 8)
- EPHX2 (epoxide hydrolase 2)
- GGT1 (gamma-glutamyltransferase 1)
- GPX1 (glutathione peroxidase 1)
- LTA4H (leukotriene A4 hydrolase)
- LTC4S (leukotriene C4 synthase)
- PLA2G4B (phospholipase A2 group IVB)
- PRXL2B (peroxiredoxin like 2B)
- PTGDS (prostaglandin D2 synthase)
- PTGES (prostaglandin E synthase)
- PTGIS (prostaglandin I2 synthase)
- PTGS1 (prostaglandin-endoperoxide synthase 1)
- PTGS2 (prostaglandin-endoperoxide synthase 2)
- TBXAS1 (thromboxane A synthase 1)

Pathway: Lornoxicam Action Pathway
Identifier: PW000677
